GO term: negative regulation of mesenchymal stem cell differentiation
Species: Rattus norvegicus
Database: Gene Ontology annotations
Description: Any process that stops, prevents or reduces the frequency, rate or extent of mesenchymal stem cell differentiation.
Identifier: GO:2000740
Parent terms: is a negative regulation of stem cell differentiation; is a regulation of mesenchymal stem cell differentiation
Regulates: negatively regulates mesenchymal stem cell differentiation
Child terms with annotated genes: negative regulation of amniotic stem cell differentiation (1)
Aspect: biological process
Evidence codes: ISO sequence orthology

Genes annotated directly (3):
- Gsk3b (glycogen synthase kinase 3 beta): involved in, ISO
- Mir154 (microRNA 154): acts upstream of or within, ISO
- Rest (RE1-silencing transcription factor): involved in, ISO
